Transcription factor: NFIX (nuclear factor I X)
Species: Homo sapiens
Database: ChEA3 tissue library, lung
Content: genes co-expressed with the factor in samples of this tissue

Co-expressed genes (300):
SKI, ZBTB4, KANK2, TMEM47, FBLN5, ARHGEF17, H6PD, LAMB2, ZBTB47, TBX2, ADD1, LRP1, TNS2, BGN, TNS1, ENG, DENND2B, SSC5D, LTBP2, PCDHGC3, LTBP4, NDST1, NPR2, SYNPO, RPS6KA2,
FBLN1, HEG1, DAAM2, SLIT3, SOD3, ZMIZ1, TIMP3, PDGFRB, C6orf89, EHD2, AEBP1, ARHGAP31, TIMP2, CTDSP2, ZC3H7B, SORBS3, TOM1L2, NYNRIN, SLC12A4, ADGRA2, PHF2, CGNL1, NFIC, LAMP1, CAVIN1,
FIBIN, TMEM63B, PBX2, DCHS1, RERE, PODN, SIK2, ADAMTS8, PCDHGB7, CYBRD1, PDZD2, PRELP, ARMCX2, TEAD3, DLC1, FZD1, CASKIN2, PLPP3, LHFPL6, ADCY6, SSTR1, BACE1, MXRA8, RGL2, SASH1,
MYH10, DAB2IP, SCN4B, TRIM8, MLLT1, PTPN21, IL17RE, WDTC1, QSOX1, RASL12, ITGA9, GLYR1, NDRG2, ITGBL1, CPAMD8, MRC2, LRIG1, PARVA, CACNA2D2, SCARF2, SVEP1, SLC2A10, RAB5B, HDAC7, TCF21,
CTIF, TMEM119, CITED2, NES, DCTN1, ATP2B4, THRA, RGL1, COL16A1, PRKACA, EPB41L2, CABLES1, TNXB, ZMYND11, KIF1C, ASAP3, SH3D19, EPAS1, SUSD2, NBL1, TBX5, AQP1, SLC34A2, ZHX3, ITGA8,
ACE, PALMD, DTX4, COL5A3, MAMDC2, PXDC1, FYCO1, TBX4, PLXND1, RXRB, ELN, TEK, SELENOP, MEGF6, NR2F1, SCARB2, IL1R1, SHC3, NDN, ARHGEF40, A2M, FARP1, FAM8A1, TACC1, MYO1C,
CLEC14A, ILRUN, C1S, ATN1, GNA11, RBPMS, TAOK2, MAP4, DDAH1, DCN, C1R, SEC63, CLIC4, ABI3BP, AMIGO1, CALD1, UBL3, EFS, AXIN2, BMPR2, HSPB6, OLFML1, ANKS1A, SORT1, VSTM4,
LBH, PKD2, MGRN1, EFCC1, RBMS2, SHROOM4, PEA15, YAP1, MMP2, CREBBP, ADAMTS1, CSRP1, IGSF10, ZBTB22, PIP5K1C, TLE2, FZD7, MTARC2, PPP1R13B, COL1A2, SPARCL1, COL6A6, CHRDL1, PLXNA2, TGFBR2,
AC255361.1, C1QTNF7, DIP2C, AOC3, C1orf116, GAS6, ABCA8, LAMA4, RECK, CD34, ECM2, SNX33, CTSO, CD302, CBX7, MYH11, HLF, SNX1, C1orf198, CD93, ZDHHC8, DPT, CCDC50, ACVRL1, STXBP1,
EVC, PRX, ADGRF5, MRAS, JCAD, ADARB1, C1QTNF5, NXPH3, PALM2AKAP2, GSN, WFS1, ADAMTS2, TLE5, MAP3K6, ARAP3, CD81, PAPSS2, ADH1B, TAGLN, CNOT12, ZCCHC24, JAM2, APP, PI4KA, TMEM98,
ANOS1, DNAJB2, PTK7, PALLD, ANTXR1, FOXO4, ATOH8, TPRG1L, CDH5, UNC13B, CNN3, TBX3, EDNRB, KIDINS220, MAGI1, EFEMP2, GDF10, ARHGEF2, NPNT, CYS1, DOCK6, MOCS1, MAPK3, WWC2, ARHGEF37,
MYO9B, ERG, SELENBP1, NR3C2, COL6A2, ACSS3, ABCA3, RAI2, TMT1A, LMO4, NDNF, ROBO4, SFTPD, SLC15A2, FILIP1L, EDNRA, EMILIN1, ADAMTSL2, RASGRF1, KLF9, WWP2, LMO7, GRK5, KCTD12, LDB2
